Organism: Homo sapiens
Source: Harmonizome dataset GeneSigDB Published Gene Signatures
Set type: PubMedID
Association: gene-PubMedID associations by PubMedID of publication reporting gene signature
Measurement: association by data aggregation

Genes (25):
CBS, ATF5, CCNG2, PSAT1, SESN2, DDIT3, STC2, CTH, TRIB3, CARS1, ASNS, DDIT4, CEBPB, MARS1, ATF3, PPP1R15A, SARS1, WARS1, SLC7A11, CLEC7A, FYN, CDKN1A, SLC38A2, GADD45A, RETN

Gene list: 18701491-Table2
Study: PMID:18701491
Link: http://genesigdb.org/genesigdb/signaturedetail.jsp?signatureId=18701491-Table2
